microRNA set: GO0034351 negative regulation of glial cell apoptotic process
Species: Homo sapiens
Database: miEAA, miRWalk GO mature

microRNAs (11):
hsa-miR-155-5p hsa-miR-17-3p hsa-miR-193b-3p hsa-miR-24-2-5p hsa-miR-375-3p hsa-miR-484 hsa-miR-505-3p hsa-miR-505-5p hsa-miR-615-3p hsa-miR-92a-3p hsa-miR-93-5p
